2-Hydroxyquinoline
Homo sapiens, DSigDB

Evidence: text mining of abstracts

Genes named with it (9):
- ST11 (suppression of tumorigenicity 11 (pancreas)): PMID 24884610, 23070171, 24808234, 24236613, 24595207
- SLC9A6 (solute carrier family 9 member A6): PMID 22361299, 23402878, 22159247, 24394205, 23727396, 23602443
- KSR1 (kinase suppressor of ras 1): PMID 22809702, 23021300, 22553140, 21597899, 22034163, 21731182
- CNR2 (cannabinoid receptor 2): PMID 20189815, 24662272, 21872477, 21872477, 21872477
- SUMF2 (sulfatase modifying factor 2): PMID 22466031, 22487457, 21138594, 20056688, 21733965, 23118475
- ALB (albumin): PMID 23735148, 25001255, 24731430, 23115735, 20865474
- PON2 (paraoxonase 2): PMID 20096260, 21261675, 22086792, 22690338, 22843253
- KAT5 (lysine acetyltransferase 5): PMID 20096260, 21261675, 22086792, 22086792, 22690338, 22690338
- CYLD (CYLD lysine 63 deubiquitinase): PMID 23785356, 22719857, 23691204, 24041769, 24598135, 22016679
